AEBP2 (AE binding protein 2)
Homo sapiens, ChEA3 tissue library, prostate

Content: genes co-expressed with the factor in samples of this tissue

Co-expressed genes (300):
RAB21, AKAP11, GXYLT1, SCAF11, ARID2, KRABD5, CCP110, PAWR, PPHLN1, PUS7L, ETNK1, C2CD5, LATS1, ALG10B, TBC1D15, NHLRC2, NUFIP2, VPS36, RC3H1, USP15, MON2, PYGO1, ZC3H7A, RO60, UBXN7,
MINDY2, LRP6, ZNF507, ICE2, NAA25, ZNF790, PGGT1B, TPP2, RESF1, TVP23B, XRN1, LCOR, DIS3, DPH6, MKLN1, ZDHHC21, AKAP9, CCDC91, USF3, MRPL42, AVPR1A, SNX13, AVL9, DNAJB14, MDM2,
RAB3IP, ZNF721, FRS2, TRDMT1, DNAJC3, EEA1, UTP14C, TBC1D12, LIN7C, ASH1L, MBTD1, ZNF148, ZBTB44, POC1B, ZNF678, ATF7IP, TMEM106B, LCORL, IKZF5, CRLF3, NF1, VPS13C, PYROXD1, OMG, SENP6,
CEP290, MAP3K2, HIPK3, INTS6, ARIH1, ZNF708, RORA, PHC3, BRAF, FNDC3A, CCDC186, USP45, ZNF800, PLEKHA5, HCFC2, NSD3, CBX5, MTAP, USP53, METTL25, RPS4XP14, ZNF43, ZNF430, POLK, RBM26,
SOX5, ZNF451, MTR, SMAD4, EXOSC6, FER, PIK3C3, TRAPPC6B, RPS6KB1, EIF4E, DAAM1, FNTA, RELCH, ZNF280D, NFAT5, THAP6, TBCEL, TMOD2, FBXL3, METTL15, INO80D, GPATCH2L, BBIP1, TNKS, UBN2,
RP11-226E21.4, RALGAPA1, PIGA, ZBTB37, UBA5, DENND4A, PARP11, CCNC, FBXO3, SMAD5, HELZ, ARL5B, PIAS1, SECISBP2L, PURB, FEM1B, SMG1, LARP4, PCM1, KATNBL1, PTGR3, CREBRF, ZNF254, PIK3C2A, GPALPP1,
ELL2, KIAA0825, BRWD1, MRTFB, RP11-328C8.2, DICER1, TRIP11, HYCC2, CPSF6, FBXL4, RNF169, ZBTB41, SLC16A7, ZNF268, MPV17L, RABEP1, SLAIN2, MOB1B, ATE1, SCAF8, MED13L, TET1, HSD17B2, CDC73, PIBF1,
FOXO1, PPM1A, ATAD1, ARHGAP12, CHSY1, CEP83, FGD4, PRR14L, ARL5A, MYO9A, MCPH1, DPY19L3, IQCK, TAB3, ZDHHC17, TOR1AIP2, RP11-347C12.1, TMEM68, HOOK3, N4BP2L2, KANSL1L, SLC11A2, ZNF568, VWA8, USP3,
RAB8B, MAPKAPK5, EFCAB13, POU5F2, ATP13A3, HAPSTR1, ARK2N, TET2, SPCS3, PTEN, GPR18, SENP7, MMS22L, WASHC4, AC092881.1, GABPB1, FBXL20, PLEKHA1, N4BP2, UBXN2B, TAOK1, MTMR10, ERCC6L2, ZNF37A, POLI,
PJA2, YLPM1, ZNF100, LNPEP, CEP350, ZNF675, RBM12B, ZFX, MSI2, MTX3, MLLT10, PPM1D, SLF2, RASGRP1, BORCS5, PIAS2, NFIB, MGA, CLIP1, MYSM1, ATG2B, BCO2, FMR1, ACBD5, CHIC1,
RPGRIP1L, APOLD1, TAS2R30, ZNF808, KB-1562D12.2, TRIM13, ZNF33B, MTPAP, PHACTR2, STAG1, SLC25A40, BIVM, USP37, RP11-355O1.7, MDM4, ZBTB10, FERRY3, SHPRH, ADAM10, ATM, TRPM7, CTD-2515H24.1, HNRNPU, SMC5, ZNF141,
NAPG, MEF2A, DNAL1, ARMC8, PTCHD1, SINHCAF, ZNF431, AGO3, PZP, LLPH, CENPC, ALG11, REL, CCSER2, RBL2, IFNAR1, STXBP4, CLCN5, DOK6, ZNF480, GUCY1A2, BICD1, C9orf72, ATAD2B, UFM1
